Organism: Homo sapiens
Source: Harmonizome dataset CTD Gene-Chemical Interactions
Set type: chemical
Association: gene-chemical associations by manual literature curation
Measurement: association by literature curation

Genes (22):
- AKT1 (AKT serine/threonine kinase 1)
- CITED2 (Cbp/p300 interacting transactivator with ED-rich tail 2)
- CNR1 (cannabinoid receptor 1)
- CNR2 (cannabinoid receptor 2)
- EGFR (epidermal growth factor receptor)
- FOS (Fos proto-oncogene, AP-1 transcription factor subunit)
- GCK (glucokinase)
- KDR (kinase insert domain receptor)
- MAPK1 (mitogen-activated protein kinase 1)
- MAPK3 (mitogen-activated protein kinase 3)
- MAPK8 (mitogen-activated protein kinase 8)
- MAPK9 (mitogen-activated protein kinase 9)
- MGLL (monoglyceride lipase)
- NFATC4 (nuclear factor of activated T cells 4)
- PPARA (peroxisome proliferator activated receptor alpha)
- SLC1A1 (solute carrier family 1 member 1)
- SLC1A2 (solute carrier family 1 member 2)
- TNF (tumor necrosis factor)
- TRIB3 (tribbles pseudokinase 3)
- TRPA1 (transient receptor potential cation channel subfamily A member 1)
- TRPV1 (transient receptor potential cation channel subfamily V member 1)
- VEGFA (vascular endothelial growth factor A)

Gene list: Win 55212-2
A organic heterotricyclic compound that is 5-methyl-3-(morpholin-4-ylmethyl)-2,3-dihydro[1,4]oxazino[2,3,4-hi]indole substituted at position 6 by a 1-naphthylcarbonyl group. (Chemical Entities of Biological Interest Ontology, CHEBI_73295)
Link: http://ctdbase.org/detail.go?type=chem&acc=C070417
